Cell type: Foam cell, Brain
Species: Mus musculus
Database: CellMarker 2.0
Cell Ontology: CL:0000891
Papers: Plaque-associated human microglia accumulate lipid droplets in a chimeric model of Alzheimer's disease. Molecular neurodegeneration 2021 (PMID 34301296)
Tissue: Brain
Condition: normal

Marker genes (5):
- Apoc1 (apolipoprotein C-I): experiment (PMID 34301296)
- Apoe (apolipoprotein E): experiment (PMID 34301296)
- Cd9 (CD9 antigen): experiment (PMID 34301296)
- Ctsd (cathepsin D): experiment (PMID 34301296)
- Sgpp1 (sphingosine-1-phosphate phosphatase 1): reported as SPP1; experiment (PMID 34301296)
